# meiotic chromosome separation

Organism: Aspergillus nidulans FGSC A4
Source: Gene Ontology annotations
Aspect: biological process
Evidence codes: IBA biological aspect of ancestor; IEA electronic annotation

The process in which chromosomes are physically detached from each other during meiosis.

Genes annotated directly (2):
- bimB: involved in, IBA
- ANIA_03451 (condensin subunit YCS4): involved in, IEA

Identifier: GO:0051307
Synonyms: chromosome separation during meiosis; meiotic chromosome resolution
Parent terms: is a chromosome separation; is a meiotic cell cycle process; part of meiotic chromosome segregation
